Disease: epidermodysplasia verruciformis
Species: Homo sapiens
Database: Rat Genome Database disease ontology annotations
Description: A primary immunodeficiency disease that is characterized by increased susceptibility to infection with specific human papillomavirus (HPV) genotypes, usually beta-HPV strains, and to the oncogenic potential of some of them, mainly HPV5 and HPV8. Affected individuals develop disseminated flat wart-like and pityriasis versicolor-like cutaneous lesions in childhood or adolescence. Associated with a high risk of carcinoma and has symptom lesions on the body.
Identifier: DOID:13777
Synonyms: EV; Lewandowsky Lutz disease; Lewandowsky-Lutz syndrome; Lutz-Lewandowsky epidermodysplasia verruciformis
Parent terms: is a autosomal recessive disease; is a skin papilloma; is a primary immunodeficiency disease
Child terms with annotated genes: immunodeficiency 129 (1); immunodeficiency 130 with HPV-related verrucosis (1); Epidermodysplasia Verruciformis 1 (2); Epidermodysplasia Verruciformis 2 (1); Epidermodysplasia Verruciformis 3 (1)
Evidence codes: EXP inferred from experiment; IAGP association of genotype and phenotype

Genes annotated directly (3):
- ITGAL (integrin subunit alpha L): IAGP from ClinVar
- TMC6 (transmembrane channel like 6): EXP from CTD; IAGP from ClinVar PMID:12426567; IAGP from ClinVar PMID:15042430; 4 more
- TMC8 (transmembrane channel like 8): IAGP from ClinVar PMID:12426567; IAGP from ClinVar PMID:17576681; IAGP from ClinVar PMID:25741868; 1 more

Further genes annotated to more specific terms (3):
- CIB1 (calcium and integrin binding 1)
- IL7 (interleukin 7)
- RHOH (ras homolog family member H)
